# squamous cell carcinoma

Organism: Rattus norvegicus
Source: Rat Genome Database disease ontology annotations
Further genes annotated only to more specific terms: 3426
Evidence codes: IEP expression pattern; ISO sequence orthology

A carcinoma that derives from squamous epithelial cells.

Genes annotated directly (172):
- Ercc2: ISO from CTD PMID:17687452
- Cebpa: ISO from CTD PMID:17510391
- Csnk2a2: ISO from CTD PMID:18572023
- Bcl2: disease progression, IEP PMID:16309543
- Flt1: ISO from ClinVar PMID:27993330
- Kitlg: ISO from OMIA PMID:1399782
- Mlh1: ISO from ClinVar PMID:27993330
- Cd163: ISO from ClinVar PMID:27993330
- Rin3: ISO from ClinVar PMID:27993330
- Tsc1: ISO from CTD PMID:18538015
- Fgfr1 (Fibroblast growth factor receptor 1): ISO from CTD PMID:22286583
- Met: ISO from CTD PMID:22948846
- Ercc6: severity, ISO PMID:9150142
- Smurf2: ISO PMID:17726579
- Hgf: ISO from CTD PMID:21273587
- Krt10 (keratin 10): ISO from CTD PMID:18572023
- Hspb1: ISO from CTD PMID:15274141
- Knstrn (kinetochore-localized astrin/SPAG5 binding protein): ISO from CTD PMID:25194279
- Fgf7: ISO PMID:17306351
- Lgr6: ISO from CTD PMID:28945253
- Mmp2: ISO PMID:21624249
- Anxa5: ISO from CTD PMID:15274141
- Chek2: ISO from ClinVar PMID:16794575
- Gstm1 (glutathione S-transferase mu 1): ISO from CTD PMID:22072123
- Akt1 (AKT serine/threonine kinase 1): ISO from CTD PMID:21351258; ISO from ClinVar PMID:27993330
- Tpi1: ISO from CTD PMID:15274141
- Mapk3: ISO from CTD PMID:21401805
- Slc45a2: ISO from CTD PMID:19578363
- Pgam1: ISO from CTD PMID:15274141
- Rnf168: ISO from CTD PMID:34873829
- Kdr: ISO PMID:16251423
- Notch1: ISO from CTD PMID:27923803
- Mmp9: ISO PMID:11081634; ISO PMID:18254958; ISO from CTD PMID:18572023; 2 more
- Terf1: ISO PMID:19679647
- Cdh1 (cadherin 1): ISO from CTD PMID:17520682
- Cdkn1a: ISO PMID:11028856 | disease progression, ISO PMID:9655223
- Uba1: ISO from CTD PMID:19014429
- Anxa1: ISO from CTD PMID:15274141; ISO PMID:8919037
- Loricrin: ISO from CTD PMID:18572023
- Wwox: ISO PMID:11956080; ISO from CTD PMID:17575124
- Nme1: severity, ISO PMID:8978595
- Xpc: ISO from CTD PMID:27777383
- Prtfdc1 (phosphoribosyl transferase domain containing 1): ISO from CTD PMID:17599052
- Sod2: ISO from CTD PMID:12543247
- Csnk2a1: ISO from CTD PMID:18572023
- Irak1: disease progression, ISO PMID:24302991
- Sirt3: ISO from CTD PMID:21472714
- Hcar2 (hydroxycarboxylic acid receptor 2): ISO from CTD PMID:21655214
- Notch4: ISO from CTD PMID:27923803
- Htr4 (5-hydroxytryptamine receptor 4): ISO from ClinVar PMID:27993330
- Ptk2: ISO from CTD PMID:21401805
- Tlr9: ISO PMID:17440926
- Areg: ISO from CTD PMID:11237771
- Mir205: ISO from CTD PMID:21563230
- Rasa1: ISO from CTD PMID:27158780
- Afap1l2: ISO from CTD PMID:29059373
- Clu: severity, ISO PMID:15126350
- Ogg1 (8-oxoguanine DNA glycosylase): ISO PMID:16024598
- Rnf6: ISO PMID:12154016
- Aqp3: ISO from CTD PMID:21401805
- Mthfr: susceptibility, ISO PMID:17627246
- Rad52: ISO from CTD PMID:26013599
- Rpe65: ISO PMID:16181461
- Ripk1: ISO PMID:19778795
- Itga5: ISO from CTD PMID:21401805
- Adamtsl3 (ADAMTS-like 3): ISO from ClinVar PMID:27993330
- Ivl: ISO from CTD PMID:18572023
- Crebbp: ISO from CTD PMID:27158780
- Chrna3: ISO from ClinVar PMID:27993330
- Hdac2: ISO from CTD PMID:21527555
- Sox2: ISO from CTD PMID:19801978; ISO PMID:23518916
- Stat3 (signal transducer and activator of transcription 3): ISO from CTD PMID:17566705 | disease progression, ISO PMID:16043897
- Lgals7: ISO from CTD PMID:15274141
- Cryab: ISO from CTD PMID:15274141
- Cyp1b1: ISO from CTD PMID:22114726
- Csnk2b: ISO from CTD PMID:18572023
- Terc: ISO from CTD PMID:16051514
- Prkdc: ISO from CTD PMID:25125259
- Vegfa: ISO from CTD PMID:15956251
- Fgfr2 (fibroblast growth factor receptor 2): ISO PMID:17306351
- Dspp: ISO from CTD PMID:21103065
- Ms4a1: ISO from CTD PMID:22514692
- Cfh: ISO PMID:23938460
- Anxa2: ISO from CTD PMID:15274141
- Grep1: ISO from CTD PMID:34652879
- Kmt2c (lysine methyltransferase 2C): severity, ISO PMID:25303977
- Tp63: ISO from CTD PMID:21527555
- Hras: ISO from CTD PMID:24224046; ISO PMID:8453633
- Vdac2: ISO from CTD PMID:15274141
- Ccl2: ISO from CTD PMID:25199511
- Ccnd1: ISO from CTD PMID:26432044 | susceptibility, ISO PMID:18548202
- Nlrp3: ISO from ClinVar PMID:27993330
- Fam13a: ISO from ClinVar PMID:27993330
- Il2: treatment, ISO PMID:11023201
- Mapk1: ISO from CTD PMID:21401805
- Myc: ISO from CTD PMID:26432044
- Foxp2: ISO from ClinVar PMID:27993330
- Atm: ISO from CTD PMID:25125259
- Notch3: ISO from CTD PMID:27923803
- Cttn: ISO from CTD PMID:27148699
- Tsc2: ISO from CTD PMID:18538015
- Serpina1: ISO from ClinVar PMID:27296815
- Tgfb1: ISO from CTD PMID:20852150
- Stk11: ISO from CTD PMID:17676035; ISO from ClinVar PMID:27993330
- Ppia: ISO from CTD PMID:15274141
- Eno1: ISO from CTD PMID:15274141
- Uba7: ISO from CTD PMID:19014429
- Manf (mesencephalic astrocyte-derived neurotrophic factor): susceptibility, ISO PMID:8971156
- Kras: ISO from CTD PMID:19435901
- Cav1: ISO PMID:23267770
- Pkd1: ISO from ClinVar PMID:25741868
- Tlr4: ISO from ClinVar PMID:27993330
- Ep300: ISO from CTD PMID:27158780
- Tiam1: ISO from CTD PMID:27862620
- Itgb1: ISO from CTD PMID:21401805
- Vdr: ISO PMID:16950800; ISO PMID:22213323
- Apc: ISO from ClinVar PMID:27993330
- Muc5ac: ISO from ClinVar PMID:27993330
- Cdkn2a (cyclin-dependent kinase inhibitor 2A): ISO PMID:15057871; ISO from CTD PMID:25125259
- Inpp5a: ISO from CTD PMID:25759212
- Ing1: ISO PMID:10866301
- Hspa8: ISO from CTD PMID:15274141
- Ptgs2: ISO from CTD PMID:16543248
- Lzts1: ISO PMID:10097140
- Ptger1: ISO from CTD PMID:21739481
- Fas: ISO from ClinVar
- Lta4h: IEP PMID:17985342
- Krt1: ISO from CTD PMID:18572023
- Hdac1: ISO from CTD PMID:21527555
- Cdkn2b: ISO PMID:18564286
- Klf5: ISO from CTD PMID:27158780
- Gapdh: ISO from CTD PMID:15274141
- Birc5 (baculoviral IAP repeat-containing 5): ISO from CTD PMID:26432044
- Tyms: ISO from CTD PMID:16280240
- Il6: ISO from CTD PMID:26372664
- Xrcc6: ISO PMID:16497868
- Adam19: ISO from ClinVar PMID:27993330
- Xrcc5: ISO PMID:16497868
- Ptpn11: ISO from CTD PMID:26432044
- Egr1: ISO PMID:11948124; ISO from ClinVar PMID:27993330
- Mrpl13: ISO from CTD PMID:15274141
- Ncoa3: ISO from CTD PMID:20852035
- Cldn1: ISO from CTD PMID:33665778
- Sprr1a (small proline-rich protein 1A): ISO from CTD PMID:8617999
- Rarb: ISO from CTD PMID:17549354
- Cyp1a2: ISO from CTD PMID:22072123
- Tp53: ISO from ClinVar PMID:11793474; ISO from CTD PMID:16543248; ISO from CTD PMID:17979968; 4 more
- Tnfrsf1a: ISO PMID:15044707
- Pik3ca (phosphatidylinositol-4,5-bisphosphate 3-kinase, catalytic subunit alpha): ISO from CTD PMID:24224046
- Col7a1: ISO from ClinVar PMID:25741868
- Egfr: ISO from CTD PMID:12942316; ISO from ClinVar PMID:27993330
- Sem1: ISO from CTD PMID:18922899
- Umps (uridine monophosphate synthetase): ISO from CTD PMID:16757204
- Oca2: susceptibility, ISO PMID:24617981
- Serpinb3: ISO from CTD PMID:15274141
- Plau: severity, ISO PMID:12866027
- Gpx1: ISO from CTD PMID:15557674
- Gstp1: ISO PMID:11511301
- Rack1: ISO from CTD PMID:15274141
- Dusp1: ISO PMID:23892499
- Pycard: ISO from CTD PMID:16778195
- Nfe2l2: ISO from CTD PMID:18572023
- Sfn (stratifin): ISO from CTD PMID:15274141
- Mal: ISO from CTD PMID:19445022
- Ctla4: susceptibility, ISO PMID:19622768
- Foxa1: ISO from CTD PMID:32717239
- Mt1a: ISO from CTD PMID:16543248; ISO from CTD PMID:17418620
- Fhit: ISO PMID:17467893
- Krt14: ISO from CTD PMID:16543248
- Rb1: ISO from ClinVar PMID:27993330
- Ros1: ISO from ClinVar PMID:27993330
- Notch2: ISO from CTD PMID:27923803

Identifier: DOID:1749
Synonyms: epidermoid carcinoma; malignant squamous cell tumor; planocellular carcinoma; SCC; squamous carcinoma; squamous carcinomas
Parent terms: is a carcinoma; is a squamous cell neoplasm
Child terms with annotated genes: pharynx squamous cell carcinoma (4); oropharyngeal squamous cell carcinoma (1); pancreatic squamous cell carcinoma (1); conjunctival squamous cell carcinoma (1); malignant mesothelioma (140); vulva squamous cell carcinoma (4); laryngeal squamous cell carcinoma (26); skin squamous cell carcinoma (12); bladder squamous cell carcinoma (1); cervical squamous cell carcinoma (23); esophagus squamous cell carcinoma (188); lung squamous cell carcinoma (1754); adenosquamous carcinoma (4); head and neck squamous cell carcinoma (1941); basaloid squamous cell carcinoma (1); anal canal squamous cell carcinoma (2); maxillary sinus squamous cell carcinoma (1); Palmoplantar Hyperkeratosis with Squamous Cell Carcinoma of Skin and Sex Reversal (1); Bowen's Disease (6); Cancer, Alopecia, Pigment Dyscrasia, Onychodystrophy, and Keratoderma (1); Aerodigestive Tract Squamous Cell Carcinoma (261)
